Organism: Homo sapiens
Source: Enrichr library PheWeb 2019
Set type: genes mapped to variants associated with a trait
Resource: http://pheweb.sph.umich.edu/

Genes (20):
AC093802.1, ATP9A, CABS1, CSMD1, CST2, HERC4, MICA, NTRK2, POLR1F, PTPRB, PTPRM, RASGEF1B, SALL4, SMOX, ST18, TMEM18, TMEM47, TMEM72, WDR4, ZW10

Gene list: Complication of nervous system device, implant, and graft
